Lithobates palustris: curated Gene Ontology annotations
Source: UniProt-GOA
Evidence codes: EXP inferred from experiment; IDA direct assay; ISS sequence or structural similarity

extracellular region (cellular component, GO:0005576)
- P84262 (Palustrin-3b): located in, IDA PMID:11087945
- P84279 (Ranatuerin-2PL): located in, IDA PMID:11087945
- P84278 (Palustrin-2a): located in, IDA PMID:11087945
- D3UA80 (Ranatuerin-2PLg): located in, ISS
- B6CPR5 (Brevinin-1PLa): located in, EXP PMID:11087945
- P84275 (Palustrin-1b): located in, IDA PMID:11087945
- P84274 (Palustrin-1a): located in, IDA PMID:11087945
- P84280 (Palustrin-2c): located in, IDA PMID:11087945
- A7WNV4 (Brevinin-1PLc): located in, EXP PMID:11087945
- A7WNV7 (Temporin-1PLa): located in, EXP PMID:11087945
- P84281 (Palustrin-3a): located in, IDA PMID:11087945
- P84276 (Palustrin-1c): located in, IDA PMID:11087945; located in, EXP PMID:15128283
- A7WNV6 (Ranatuerin-2PLa): located in, EXP PMID:11087945
- P84277 (Palustrin-1d): located in, IDA PMID:11087945
- A7WNV3 (Brevinin-1PLb): located in, EXP PMID:11087945
- A7WNV5 (Esculentin-2PLa): located in, EXP PMID:11087945

defense response to Gram-negative bacterium (biological process, GO:0050829)
- P84262: involved in, IDA PMID:11087945
- P84279: involved in, IDA PMID:11087945
- P84278: involved in, IDA PMID:11087945
- P84275: involved in, IDA PMID:11087945
- P84274: involved in, IDA PMID:11087945
- P84280: involved in, IDA PMID:11087945
- P84281: involved in, IDA PMID:11087945
- P84276: involved in, IDA PMID:11087945
- P84277: involved in, IDA PMID:11087945

regulation of insulin secretion (biological process, GO:0050796)
- P84276: involved in, IDA PMID:15128283
